Transcription factor: NBN (nibrin)
Species: Homo sapiens
Database: TransmiR v3, ChIP-seq

Level 1: binding at a predicted promoter (37):
- hsa-mir-6836
- hsa-mir-6724-1
- hsa-mir-6081
- hsa-mir-4706
- hsa-mir-3913-2
- hsa-mir-4761
- hsa-mir-6859-1
- hsa-mir-5684
- hsa-mir-3648-1
- hsa-mir-8072
- hsa-mir-4522
- hsa-mir-10396b
- hsa-mir-10401
- hsa-mir-12136
- hsa-mir-6724-4
- hsa-mir-3137
- hsa-mir-27b
- hsa-mir-8089
- hsa-mir-6859-4
- hsa-mir-4477a
- hsa-mir-5087
- hsa-mir-4256
- hsa-mir-4263
- hsa-mir-6724-3
- hsa-mir-6724-2
- hsa-mir-6504
- hsa-mir-7854
- hsa-mir-3913-1
- hsa-mir-4757
- hsa-mir-4647
- hsa-mir-24-1
- hsa-mir-4477b
- hsa-mir-4999
- hsa-mir-564
- hsa-mir-6871
- hsa-mir-23b
- hsa-mir-4442

Level 2: binding at a promoter supported by high-throughput data (35):
- hsa-mir-1181
- hsa-mir-1236
- hsa-mir-1248
- hsa-mir-1278
- hsa-mir-1322
- hsa-mir-2278
- hsa-mir-30b
- hsa-mir-30d
- hsa-mir-3146
- hsa-mir-3655
- hsa-mir-3677
- hsa-mir-3910-2
- hsa-mir-4423
- hsa-mir-4511
- hsa-mir-4642
- hsa-mir-4721
- hsa-mir-4727
- hsa-mir-4782
- hsa-mir-544b
- hsa-mir-548aw
- hsa-mir-548d-1
- hsa-mir-6766
- hsa-mir-6790
- hsa-mir-6797
- hsa-mir-6802
- hsa-mir-6803
- hsa-mir-6804
- hsa-mir-6807
- hsa-mir-6816
- hsa-mir-6831
- hsa-mir-6866
- hsa-mir-6875
- hsa-mir-6885
- hsa-mir-940
- hsa-mir-943
